Set: MP:0004970 kidney atrophy
Species: Mus musculus
Database: Enrichr library MGI Mammalian Phenotype 2017
Set type: genes associated with a phenotype

Genes (17):
Ace, Aga, Agt, Aprt, Bmp4, Col4a3, Dcn, Efemp1, Glis2, Golm1, Hspa4l, Lrrk2, Nfat5, Ptgis, REN, Ret, Vamp8
